Organism: Homo sapiens
Source: GTRD 20.06
Method: at least one ChIP-seq meta-cluster of the factor in the promoter, -1000 to +100 bp from the transcription start site

Bound genes (2966):
A2M-AS1, AAAS, AAK1, AAR2, AARS2, ABCB7, ABCD4, ABHD13, ABHD17A, ABHD17B, ABT1, AC002310.2, AC002310.4, AC004908.2, AC005086.2, AC005342.1, AC005393.1, AC005523.1, AC005614.1, AC007029.1, AC007250.1, AC008572.1, AC008686.1, AC008735.2, AC008764.6,
AC009309.1, AC009509.2, AC010319.3, AC010487.3, AC011445.2, AC011815.1, AC012313.9, AC012615.5, AC015795.1, AC016738.1, AC022146.2, AC022364.1, AC025277.1, AC025283.2, AC025766.1, AC026191.1, AC027644.3, AC034102.3, AC068831.6, AC073314.1, AC078850.2, AC087521.3, AC087664.1, AC090607.5, AC091271.1,
AC092944.1, AC097532.2, AC103724.3, AC103925.1, AC103952.1, AC106872.9, AC112220.2, AC114956.1, AC123595.2, AC125494.1, AC128709.1, AC135050.5, AC135457.1, AC138904.3, AC140725.1, AC145285.3, AC231533.1, AC245014.3, AC245187.1, ACACA, ACAD10, ACBD3, ACBD5, ACER3, ACKR2,
ACOX3, ACTR3B, ACTR8, ADA, ADAM17, ADAP2, ADAR, ADAT1, ADAT2, ADNP2, ADO, ADPRM, ADPRS, ADRA1A, ADSS2, AF131215.7, AFG2A, AGGF1, AGMAT, AHCYL2, AHR, AHSA1, AIMP1, AK2, AK6,
AKAP9, AKR1A1, AKT2, AL020996.1, AL020997.2, AL022334.2, AL031665.2, AL034428.1, AL049780.2, AL078604.2, AL109614.1, AL121890.2, AL121944.1, AL133396.2, AL133551.1, AL138831.1, AL139035.1, AL139099.2, AL139288.1, AL158835.2, AL160291.1, AL353626.1, AL353708.3, AL355472.2, AL358933.1,
AL359878.1, AL512625.2, AL513211.1, AL513314.1, AL590787.1, AL592431.1, AL592494.2, AL672277.1, AL691403.2, ALDH9A1, ALDOA, ALG1, ALG10, ALG10B, ALG13, ALG14, ALG2, ALG8, ALKBH1, ALKBH2, ALKBH3, ALKBH3-AS1, ALOX12P2, ALPK1, AMBRA1,
ANAPC15, ANAPC5, ANGEL1, ANGPTL6, ANKEF1, ANKHD1, ANKHD1-DT, ANKHD1-EIF4EBP3, ANKIB1, ANKRD13A, ANKRD13D, ANKRD24, ANKRD31, ANKRD42, ANKRD42-DT, ANKRD54, ANKS3, ANTXR1, ANXA4, AP001412.1, AP001972.1, AP003171.1, AP005329.3, AP1AR, AP1B1,
AP1S3, AP3M2, AP3S2, AP5Z1, APBB2, APC, APEX2, API5, APMAP, APPL2, AQR, ARB2A, AREL1, ARF4, ARFIP1, ARFRP1, ARHGAP1, ARHGAP22, ARHGAP24, ARHGEF1, ARHGEF7, ARID3B, ARIH2, ARK2N, ARL14EP,
ARL16, ARL5B, ARMC3, ARMH3, ARPC1A, ARPC3, ARPP19, ARRDC1-AS1, ARSK, ARV1, ASAH2B, ASB1, ASB16-AS1, ASB6, ASCC2, ASS1P5, ASXL2, ASXL3, ATAD1, ATAD2, ATAD3A, ATAD3B, ATF4, ATF7IP2, ATG101,
ATG14, ATG16L1, ATG5, ATN1, ATP13A1, ATP2B4, ATP5F1B, ATP5MC3, ATP5ME, ATP5MJ, ATP5MK, ATP5PF, ATP6V1D, ATP6V1G2, ATP6V1G2-DDX39B, ATP7A, ATP8B1-AS1, ATP9B, ATXN2L, AURKAIP1, AURKB, B3GALT6, B3GALT9, B9D1, BAALC,
BAG1, BANF1, BANP, BAZ2B, BBLNP1, BBS1, BBS10, BBS4, BCAS2, BCAS3, BCCIP, BCDIN3D, BCKDHA, BCL2L13, BCL6, BDNF-AS, BECN1, BFAR, BHLHE40-AS1, BIN3, BLCAP, BLOC1S1, BLOC1S5, BLOC1S5-TXNDC5, BLTP1,
BLTP3B, BLTP3B-DT, BLZF1, BMS1, BMS1P4, BMS1P4-AGAP5, BNIP2, BOD1L1, BORCS6, BORCS7, BPGM, BRAP, BRCA1, BRD8, BRF2, BRPF1, BRWD1, BTAF1, BTK, BUB3, C12orf43, C12orf76, C15orf40, C16orf86, C17orf100,
C17orf75, C19orf47, C19orf53, C1GALT1C1L, C1orf105, C1orf52, C1orf74, C1orf87, C22orf46P, C2CD2L, C4orf46, C5orf22, C5orf34, C5orf63, C6orf120, C6orf141, C6orf89, C7orf25, C8orf58, C9orf85, CAAP1, CACNA1B-AS2, CACNG8, CACTIN, CACYBP,
CAGE1, CALM2, CAP1P2, CAPN10, CAPN9-AS1, CAPZB, CARD8, CARS1, CASC9, CASD1, CATSPERD, CBR1, CCAR1, CCAR2, CCDC137, CCDC14, CCDC142, CCDC25, CCDC28A, CCDC28A-AS1, CCDC40, CCDC47, CCDC51, CCDC59, CCDC6,
CCDC71, CCDC71L, CCDC9, CCDC91, CCL4, CCNC, CCND3, CCNT1, CCSER1, CCT2, CCT6B, CCT8, CCZ1, CCZ1B, CCZ1P1, CD160, CD2BP2, CD70, CDC123, CDC16, CDC26, CDC37L1, CDC37L1-DT, CDC50A, CDCA7,
CDCA7P1, CDH13-AS2, CDIP1, CDK11A, CDK11B, CDK12, CDK17, CDK4, CDK5RAP1, CDKAL1, CDKL3, CDO1, CDON, CEACAM21, CEBPZ, CECR2, CENPL, CENPP, CENPQ, CENPV, CEP112, CEP15, CEP295, CEP44, CEP57,
CEP70, CEP76, CFAP20, CFAP298, CFAP298-TCP10L, CFAP299, CFAP410, CFAP57, CFAP68, CFAP77, CFL1P1, CFTR, CHCHD2, CHCHD5, CHD2, CHERP, CHFR, CHMP1A, CHMP2A, CHMP4B, CHMP5, CHUK, CIAO1, CIAO2A, CIAPIN1,
CINP, CIPC, CIRSR, CKMT2-AS1, CLASRP, CLDN12, CLDN23, CLINT1, CLN3, CLNS1A, CLSPN, CLTC, CNBD2, CNDP2, CNOT8, CNST, COA1, COA5, COASY, COG2, COG3, COG8, COIL, COL20A1, COMMD10,
COMMD2, COMMD4, COMMD5, COMMD6, COPA, COPS2, COPS3, COPS4, COPS7A, COPS7B, COPS8, COPS8-DT, COPS9, COQ10A, COQ3, COQ4, COQ6, COQ7, COQ7-DT, COQ9, COX10, COX10-DT, COX15, COX16, COX5B,
COX7A2, COX7C, COXFA4, CPB2-AS1, CPEB4, CPPED1, CPSF4, CPSF7, CRADD, CREB3, CRIPT, CRK, CROCCP3, CRYZ, CSAD, CSNK1G1, CSNK2A1, CSTF2, CSTF2T, CSTF3, CSTF3-DT, CTDNEP1, CTDSPL2, CTNNA2, CTR9,
CTTNBP2NL, CTU1, CUL7, CUTC, CWC15, CWC25, CWC27, CXXC1, CYB561D2, CYCS, CYP1B1-AS1, CYP20A1, CYP2E1, CYP4V2, CYREN, CYRIB, CYSRT1, DAGLB, DALRD3, DAP-DT, DARS2, DAZAP2, DBF4B, DBNL, DBR1,
DCAF10, DCAF13, DCDC1, DCP1A, DCP1B, DCPH1, DCTN5, DCUN1D5, DDHD1, DDHD1-DT, DDOST, DDX1, DDX18, DDX19A, DDX19A-DT, DDX21, DDX25, DDX39B, DDX39B-AS1, DDX42, DDX46, DDX50, DDX55, DDX56, DDX60L,
DELE1, DENND6B, DENR, DEPDC4, DEPDC5, DET1, DFFA, DGUOK, DHFR2, DHPS, DHRS7B, DHTKD1, DHX16, DHX33, DHX36, DHX38, DHX40, DHX57, DHX8, DIAPH1, DIP2C, DIS3L2, DISC1, DLAT, DLGAP4-AS1,
DLL1, DMAP1, DNAAF4, DNAAF4-CCPG1, DNAAF5, DNAAF8, DNAH7, DNAI4, DNAJB6, DNAJC1, DNAJC14, DNAJC19, DNAJC2, DNAJC24, DNAJC25, DNAJC25-GNG10, DNAJC6, DNAJC7, DNAL4, DNTTIP2, DPAGT1, DPCD, DPEP1, DPH1, DPH2,
DPH3, DPH7, DPM1, DPM3, DPP8, DPY19L3, DPY19L3-DT, DRC2, DRC3, DRC4, DRC8, DRC9, DRG1, DRG2, DROSHA, DSCC1, DSTYK, DTD1, DTWD1, DUS2, DUS3L, DYNC2I2, DYNLL1, DYNLT2, DZANK1,
E2F4, EAF1, EBNA1BP2, ECD, ECHDC1, EDC3, EDRF1, EDRF1-DT, EEF1A1, EFCAB6, EFCAB6-DT, EFCAB7, EFHC1, EHHADH, EHMT1, EIF1AD, EIF1B, EIF2A, EIF2B1, EIF2B2, EIF2B3, EIF2D, EIF2S1, EIF2S3, EIF3D,
EIF3F, EIF3G, EIF3H, EIF3I, EIF3K, EIF3M, EIF4A2P3, EIF4E2, EIF5A2, EIF6, EIPR1, ELAC2, ELK4, ELOA, ELOC, ELP3, ELP5, ELP6, EMC1, EMC3, EMC4, EME1, EMG1, EMG1-1, ENDOV,
ENKD1, ENPP3, ENSG00000100101, ENSG00000111850, ENSG00000115239, ENSG00000139323, ENSG00000140650, ENSG00000144455, ENSG00000158169, ENSG00000163156, ENSG00000165121, ENSG00000166848, ENSG00000174840, ENSG00000176700, ENSG00000176933, ENSG00000180385, ENSG00000181135, ENSG00000184220, ENSG00000186448, ENSG00000188002, ENSG00000213187, ENSG00000213297, ENSG00000214347, ENSG00000214886, ENSG00000215154,
ENSG00000215179, ENSG00000215838, ENSG00000219391, ENSG00000221990, ENSG00000223508, ENSG00000223797, ENSG00000224358, ENSG00000224467, ENSG00000224647, ENSG00000225522, ENSG00000225760, ENSG00000225880, ENSG00000226314, ENSG00000226853, ENSG00000226881, ENSG00000227492, ENSG00000227540, ENSG00000227775, ENSG00000228144, ENSG00000228175, ENSG00000228191, ENSG00000228274, ENSG00000228285, ENSG00000228293, ENSG00000228340,
ENSG00000228665, ENSG00000228933, ENSG00000229388, ENSG00000229421, ENSG00000229468, ENSG00000229862, ENSG00000230258, ENSG00000231302, ENSG00000232230, ENSG00000232879, ENSG00000232903, ENSG00000233200, ENSG00000233292, ENSG00000233509, ENSG00000233720, ENSG00000234064, ENSG00000234336, ENSG00000235354, ENSG00000235647, ENSG00000235790, ENSG00000235819, ENSG00000236519, ENSG00000236538, ENSG00000236617, ENSG00000236677,
ENSG00000237298, ENSG00000238287, ENSG00000240052, ENSG00000240875, ENSG00000241057, ENSG00000242337, ENSG00000243280, ENSG00000244513, ENSG00000244561, ENSG00000245958, ENSG00000246250, ENSG00000247199, ENSG00000247324, ENSG00000248139, ENSG00000248503, ENSG00000249572, ENSG00000249819, ENSG00000250166, ENSG00000251298, ENSG00000252211, ENSG00000253227, ENSG00000253429, ENSG00000253603, ENSG00000253720, ENSG00000254427,
ENSG00000254596, ENSG00000254635, ENSG00000254732, ENSG00000254860, ENSG00000254929, ENSG00000255104, ENSG00000255254, ENSG00000255292, ENSG00000255508, ENSG00000255568, ENSG00000255835, ENSG00000255951, ENSG00000256073, ENSG00000256566, ENSG00000256582, ENSG00000256591, ENSG00000256594, ENSG00000256861, ENSG00000256950, ENSG00000257155, ENSG00000257800, ENSG00000258311, ENSG00000258482, ENSG00000258674, ENSG00000258704,
ENSG00000258924, ENSG00000258957, ENSG00000259080, ENSG00000259130, ENSG00000259164, ENSG00000259467, ENSG00000259522, ENSG00000259595, ENSG00000260103, ENSG00000260219, ENSG00000260233, ENSG00000260404, ENSG00000260498, ENSG00000260526, ENSG00000260608, ENSG00000260729, ENSG00000260735, ENSG00000260778, ENSG00000260851, ENSG00000260927, ENSG00000261002, ENSG00000261071, ENSG00000261332, ENSG00000261459, ENSG00000261832,
ENSG00000261886, ENSG00000262099, ENSG00000262587, ENSG00000262633, ENSG00000262879, ENSG00000263212, ENSG00000263809, ENSG00000264545, ENSG00000264845, ENSG00000264920, ENSG00000265883, ENSG00000266013, ENSG00000267001, ENSG00000267022, ENSG00000267140, ENSG00000267144, ENSG00000267173, ENSG00000267188, ENSG00000267261, ENSG00000267265, ENSG00000267321, ENSG00000267334, ENSG00000267581, ENSG00000267827, ENSG00000268133,
ENSG00000268163, ENSG00000268266, ENSG00000268750, ENSG00000268790, ENSG00000268858, ENSG00000268889, ENSG00000269026, ENSG00000269054, ENSG00000269519, ENSG00000269590, ENSG00000269749, ENSG00000270090, ENSG00000270316, ENSG00000270673, ENSG00000271269, ENSG00000271616, ENSG00000271855, ENSG00000271900, ENSG00000271918, ENSG00000271991, ENSG00000272104, ENSG00000272146, ENSG00000272277, ENSG00000272617, ENSG00000272647,
ENSG00000272662, ENSG00000272869, ENSG00000272994, ENSG00000273004, ENSG00000273154, ENSG00000273155, ENSG00000273269, ENSG00000273299, ENSG00000273432, ENSG00000273724, ENSG00000273988, ENSG00000273997, ENSG00000274322, ENSG00000274430, ENSG00000275294, ENSG00000276784, ENSG00000276991, ENSG00000277602, ENSG00000278013, ENSG00000278883, ENSG00000278952, ENSG00000278963, ENSG00000279095, ENSG00000279212, ENSG00000279220,
ENSG00000279257, ENSG00000279446, ENSG00000279524, ENSG00000279631, ENSG00000279901, ENSG00000280161, ENSG00000280202, ENSG00000280277, ENSG00000280298, ENSG00000280426, ENSG00000280671, ENSG00000280734, ENSG00000283108, ENSG00000283156, ENSG00000283321, ENSG00000283352, ENSG00000283515, ENTPD1-AS1, ENTPD3-AS1, EOGT, EOLA2, EOLA2-DT, EPB41L4B, EPCIP-AS1, EPN1,
EPRS1, EPS8, ERAP1, ERBB2, ERCC3, ERCC4, ERCC5, ERCC6L2, ERCC6L2-AS1, ERGIC1, ERGIC3, ERH, ERI2, ERLEC1, ERLIN2, ERMARD, ERP44, ESCO1, ESPN, ESYT1, ETFBKMT, ETFDH, ETS2, ETV1, EVA1C,
EVI5L, EXD2, EXO5, EXOC1, EXOC2, EXOC3, EXOSC2, EXOSC3, EXOSC4, EXOSC5, EXTL2, EYA3, EZR, FABP5P3, FADS2, FAF2, FAM114A2, FAM120B, FAM135A, FAM149B1, FAM156A, FAM161B, FAM218A, FAM21EP, FAM227B,
FAM228B, FAM32A, FAM76B, FAM8A1, FAM91A1, FAN1, FANCL, FARS2, FARSA, FARSB, FASTKD5, FBXL12, FBXL17, FBXL18, FBXL9P, FBXO28, FBXO38, FBXO45, FBXO8, FBXW11, FBXW2, FCF1, FCHO2, FDXACB1, FDXR,
FEM1A, FEM1C, FEN1, FERRY3, FES, FGD5-AS1, FIRRM, FKBP1A, FKBP2, FKTN, FKTN-AS1, FLG-AS1, FLJ38576, FMC1, FMN2, FMO4, FNDC3A, FNTA, FO704657.1, FOXJ3, FOXP1-AS1, FOXRED1, FRA10AC1, FRMD4B, FRMD7,
FRS2, FSIP1, FTSJ3, FUBP3, FUNDC1, FYRD1, FZD1, G2E3, G6PC3, GABARAPL3, GABPA, GALC, GALK2, GALNTL5, GAR1, GAR1-DT, GAS2, GAS5, GATAD1, GATB, GBA1, GBA1LP, GCA, GCC1, GCC2,
GCN1, GDAP1, GDAP2, GDI2, GDPD5, GEMIN6, GEMIN8, GFI1B, GFM1, GFM2, GFOD3P, GGA1, GHITM, GIHCG, GIN1, GINS2, GINS3, GIT2, GLA, GLG1, GLRX5, GLT8D1, GLUD1P2, GLUD1P3, GMEB1,
GNAI3, GNAS-AS1, GNG2, GNG7, GNL1, GOLGA1, GOLGA3, GOLGB1, GOLM2, GOLT1B, GON4L, GON7, GOPC, GORASP2, GOSR1, GOSR2, GPATCH2L, GPATCH3, GPATCH8, GPBP1L1, GPD1L, GPNMB, GPR107, GPR137, GPR155,
GPR173, GPR19, GPS1, GPS2, GSPT2, GSTCD, GTF2A2, GTF2F1, GTF2H2C, GTF2H3, GTF2H4, GTF2I, GTF2IP12, GTF3C3, GTF3C5, GTPBP3, GTPBP4, GUCD1, GUSBP1, GVQW3, GXYLT2, GYS1, H2AC12, HAPLN2, HARS1,
HARS2, HAUS1, HAUS6, HCG20, HDDC2, HDGF, HEATR1, HEATR5A, HEATR5A-DT, HEBP2, HECTD3, HELB, HELQ, HERPUD2, HERPUD2-AS1, HEXA, HEXA-AS1, HGS, HIBCH, HIF1AN, HIGD2B, HIKESHI, HIPK1, HIPK1-AS1, HIVEP3,
HLTF, HM13, HMBOX1, HMGCS1, HMGN3, HMGN4, HMGXB3, HNRNPF, HNRNPH2, HNRNPMP2, HNRNPUL2, HNRNPUL2-BSCL2, HOMER2, HPF1, HSBP1, HSD17B1-AS1, HSFY1P1, HSP90B1, HSPA5, HSPA5-DT, HSPA9, HSPBP1, HSPD1, HSPE1, HSPE1-MOB4,
HTD2, HUS1, HYCC2, ICE1, IDH1, IDH3B, IER2, IFNGR1, IFT20, IFT56, IFT70A, IFT70B, IFTAP, IGF1R, IGF2R, IGFBP2, IGSF21, IK, IKZF4, IL16, IL5, IL6R, ILDR1, ILF3, ILF3-DT,
ILKAP, IMMT, IMPA1, IMPACT, INCENP, ING4, INO80, INO80B, INO80B-WBP1, INO80C, INTS1, INTS12, INTS5, INTS9, INVS, IPO4, IPO8, IPPK, IQANK1, IQCK, IQGAP2, IQGAP2-AS1, IQSEC1, IREB2, IRF2BP1,
IRF6, IRGQ, ISLR2, ISY1, ISY1-RAB43, ITGA7, ITGB3BP, ITIH3, ITPA, IVNS1ABP, JAGN1, JHY, JMJD4, JMJD8, JPX, JRK, KARS1, KAT14, KAT8, KATNB1, KBTBD2, KBTBD4, KCNJ10, KCNK1, KCTD10,
KCTD21-AS1, KCTD5, KDM1A, KDM4D, KDM5A, KDM8, KHDC4, KIAA0825, KIAA1143, KIF15, KIF18B, KIF20A, KIF2A, KIF3B, KIF4A, KIF5C, KIF9, KLHDC10, KLHL18, KLHL20, KLHL24, KLHL28, KMT5A, KNOP1, KNTC1,
KRIT1, KRR1, KRT10, KRT10-AS1, KRT18P45, KTI12, LACTB, LACTB2, LAMP1, LAMTOR3, LARP4, LARP4B, LARS1, LARS2, LAS1L, LASP1, LCDR, LCMT2, LDAH, LEF1-AS1, LEMD2, LIG4, LIN28B-AS1, LIN7C, LINC00240,
LINC00581, LINC00612, LINC00652, LINC00665, LINC00667, LINC00680, LINC00929, LINC01128, LINC01132, LINC01145, LINC01152, LINC01168, LINC01235, LINC01278, LINC01366, LINC01426, LINC01485, LINC01535, LINC01547, LINC01641, LINC01664, LINC01775, LINC02093, LINC02572, LINC02576,
LINC03009, LIPA, LIPT1, LL0XNC01-250H12.3, LLPH, LLPH-DT, LMF2, LMNA, LNP1, LOC100288637, LOC100419977, LOC100422497, LOC100996437, LOC101927609, LOC101929566, LOC105369728, LOC105372295, LOC105374235, LOC105376034, LOC107984643, LOC107985792, LOC124900208, LOC124900275, LOC124900422, LOC124900525,
LOC124902453, LOC124903031, LOC124903956, LOC124904917, LOC127814295, LOC646548, LONP1, LONP2, LRIF1, LRPPRC, LRRC1, LRRC28, LRRC37A11P, LRRC37A5P, LRRC41, LRRC46, LRRC47, LRRC49, LRRC51, LRRCC1, LRRFIP2, LRRIQ1, LSG1, LSM5, LTBP4,
LTK, LTN1, LTV1, LUC7L, LUC7L2, LUCAT1, LURAP1L-AS1, LUZP1, LYN, LYPD5, LYRM2, LYRM4, LYRM7, LYSMD1, LZIC, LZTFL1, MACC1-OT1, MAD2L1BP, MAEA, MAGED1, MAGOH, MAGOH-DT, MAK16, MALSU1, MANBAL,
MANF, MAP2K5, MAP2K5-DT, MAP3K11, MAP3K13, MAP3K7, MAP4K1, MAP4K3, MAP4K5, MAPDA, MAPK14, MAPK7, MAPKAP1, MARS1, MASTL, MB, MBD1, MBD2, MBD5, MBTPS2, MCEE, MCMBP, MCRS1, MCTS2, MDH2,
MDM4, MED10, MED15, MED18, MED19, MED21, MED23, MED27, MED30, MED31, MED4, MED6, MED8, MEGF8, METAP2, Metazoa_SRP, METTL14, METTL14-DT, METTL15, METTL16, METTL17, METTL18, METTL25, METTL2A, METTL2B,
METTL3, METTL6, METTL9, MEX3A, MFAP1, MFAP3, MGAT1, MGRN1, MIATNB, MIEF1, MIGA1, MIMS1, MINCR, MINDY3, MINPP1, MIPEPP3, MIR1302-3, MIR3162, MIR320A, MIR3529, MIR3611, MIR3908, MIR3913-1, MIR3928, MIR4510,
MIR4519, MIR4638, MIR4664, MIR4727, MIR4754, MIR5091, MIR5188, MIR548AW, MIR6790, MIR6853, MIR762HG, MIR764, MITD1, MIX23, MKRN2, MKRN3, MLEC, MLST8, MMUT, MNAT1, MNS1, MOCS3, MORC2, MORC3, MORF4L1P5,
MORN1, MORN2, MORN3, MPDU1, MPDU1-AS1, MPHOSPH10, MPLKIP, MPZL3, MRFAP1L1, MRM2, MRPL1, MRPL10, MRPL11, MRPL13, MRPL16, MRPL18, MRPL19, MRPL20, MRPL24, MRPL27, MRPL3, MRPL30, MRPL33, MRPL39, MRPL43,
MRPL44, MRPL47, MRPL51, MRPL52, MRPL53, MRPS10, MRPS14, MRPS16, MRPS18A, MRPS18C, MRPS21, MRPS22, MRPS23, MRPS31, MRPS31P5, MRPS33, MRTO4, MSANTD4, MST1, MTAP, MTBP, MTERF1, MTERF4, MTF1, MTF2,
MTFMT, MTFR1L, MTFR2, MTG1, MTG2, MTHFD2L, MTMR9, MTND1P14, MTO1, MTOR, MTPN, MTR, MTRES1, MTRF1, MTRF1L, MTTP, MTX2, MTX3, MUL1, MVB12A, MYG1, MYL12-AS1, MYL12A, MYL12B, MYL5,
MYO19, MYO1A, MYO3A, N4BP1, N4BP2L2, NAA20, NAA60, NAALAD2, NABP2, NAGPA, NANOGNB, NAPA, NAPEPLD, NAPSA, NAXD, NBR2, NCAM1, NCAM1-AS2, NCAPD2, NCAPD3, NCAPH2, NCBP1, NCBP2, NCBP2AS2, NCKAP1L,
NCSTN, NDC1, NDUFA13, NDUFA2, NDUFAF7, NDUFAF8, NDUFB3, NDUFB5, NDUFB7, NDUFC1, NDUFC2, NDUFC2-KCTD14, NDUFS2, NDUFS3, NDUFS7, NECAP2, NEK9, NELFE, NEURL4, NEUROD2, NFE2L3, NFKBIL1, NFS1, NFYA, NFYC,
NGDN, NHP2, NIF3L1, NIP7, NKAP, NKAPD1, NKAPP1, NKIRAS2, NKX2-2, NLE1, NLK, NLN, NMD3, NME1, NME1-NME2, NME6, NME7, NMNAT1, NOC2L, NOC3L, NOL10, NOL11, NOL12, NOL6, NOL7,
NOL8, NOLC1, NOP10, NOP16, NOP53, NOP58, NORAD, NOSIP, NPAT, NPIPB2, NPRL2, NPW, NR1H2, NR2C2, NRAV, NRBF2, NSA2, NSL1, NSMCE1, NSMCE1-DT, NSUN2, NSUN3, NSUN5, NSUN6, NTAN1,
NTPCR, NTS, NUB1, NUBP1, NUBP2, NUBPL, NUCB1, NUCB1-AS1, NUCKS1, NUDCD3, NUDT1, NUDT12, NUDT5, NUDT6, NUDT9, NUF2, NUMA1, NUP155, NUP214, NUP37, NUP58, NUS1, NUTM1, NVL, NXN,
NXT2, OARD1, OCIAD1, OFD1, OR1X5P, OR7A17, ORC2, ORC3, ORC4, ORC5, ORMDL1, OSBPL11, OSBPL8, OSGEPL1, OSGEPL1-AS1, OTUB1, OTUD7A, OXA1L, OXA1L-DT, OXGR1, OXLD1, OXNAD1, PALB2, PALMD, PAPSS1,
PARG, PARGP1, PARK7, PARL, PARN, PARP1, PARP6, PARPBP, PARS2, PAXBP1, PAXBP1-AS1, PCBP1, PCBP1-AS1, PCBP2, PCLAF, PCNP, PCNX3, PCSK6, PCSK6-AS1, PCSK7, PCYT1A, PDCD11, PDCD2, PDCD6IP, PDCD6IPP2,
PDCD7, PDE4DIP, PDE6D, PDF, PDPR2P, PDSS1, PDXK, PDZD11, PEF1, PEMT, PET117, PEX1, PEX12, PEX13, PEX14, PEX3, PEX39, PEX6, PEX7, PFAS, PFDN6, PFKM, PGAM5, PGAP3, PGGT1B,
PGS1, PHAX, PHB2, PHF12, PHF20, PHKA2, PHRF1, PICALM, PIGB, PIGBOS1, PIGC, PIGF, PIGG, PIGL, PIGM, PIGO, PIGW, PIH1D2, PIK3C3, PIK3CA, PIK3CA-DT, PIK3R4, PIKFYVE, PIPOX, PLA2G15,
PLA2G4C, PLD3, PLEKHJ1, PLEKHM3, PLGRKT, PLRG1, PMM1, PMPCB, PMS1, PMS2CL, PNISR, PNPLA8, PNPT1, POC1B-GALNT4, POGZ, POLDIP2, POLDIP3, POLL, POLQ, POLR1C, POLR2C, POLR2E, POLR2J, POLR2J4, POLR2K,
POLR2M, POLR3A, POLR3B, POLR3D, POLR3F, POM121, POMP, POMT2, POP4, POP5, PPAN, PPAN-P2RY11, PPATP1, PPFIA4, PPID, PPIEL, PPIG, PPIH, PPIL3, PPIP5K2, PPM1B, PPP1R11, PPP1R42, PPP2CB, PRDM2,
PRDM4, PRDX5, PRIM2, PRKAR1A, PRMT6, PRP4K, PRPF18, PRPF3, PRPF38B, PRPF4, PRPF40B, PRPF6, PRPSAP1, PRR14, PRR14L, PRR3, PRRG2, PSCA, PSEN1, PSMA6, PSMB1, PSMB3, PSMB4, PSMB5, PSMB7,
PSMC1, PSMC2, PSMC4, PSMC5, PSMC6, PSMD1, PSMD11, PSMD14, PSMD14-DT, PSMD6, PSMD7, PSMD7-DT, PSMD8, PSMD9, PSME3, PSME3IP1, PSMF1, PSMG2, PSMG3, PSMG3-AS1, PTCD1, PTK2B, PTP4A1, PTPN2, PTPRG-AS1,
PTPRM, PTRH2, PTS, PUF60, PURB, PUS10, PUS3, PVT1, PXMP4, PYCR2, QPCTL, QRICH1, QRSL1, QSER1, QTRT1, RAB11A, RAB27A, RAB40C, RAB5C, RAB5IF, RAB7A, RABGAP1, RABGEF1, RACGAP1, RAD17,
RAD18, RAD23A, RAD50, RAD51AP1, RAD51C, RAD52, RAD54L, RAE1, RAF1, RALA, RAMAC, RANBP1, RANBP6, RANBP9, RAP2A, RAPGEF6, RARA, RARS1, RARS2, RASIP1, RB1, RB1-DT, RB1CC1, RBAK, RBAK-RBAKDN,
RBBP5, RBL1, RBL2, RBM22, RBM28, RBM45, RBM48, RBMX2, RBSN, RC3H2, RCHY1, RCOR1, RDH10-AS1, RDH8, RECQL, REEP3, RER1, RERE, REXO4, REXO5, RF02164, RFC1, RFC3, RFC4, RFNG,
RGS5, RIMOC1, RINT1, RIOK1, RLF, RMDN1, RMND1, RMP24, RN7SKP270, RN7SL403P, RN7SL832P, RN7SL93P, RNA5SP21, RNA5SP283, RNA5SP321, RNA5SP474, RND1, RNF121, RNF123, RNF130, RNF144B, RNF150, RNF185, RNF213-AS1, RNF214,
RNF216, RNF216P1, RNF24, RNFT2, RNGTT, RNH1, RNMT, RNPC3, RNPC3-DT, RNPS1, RNU1-101P, RNU12, RNU4-62P, RNU5F-7P, RNU6-1003P, RNU6-1039P, RNU6-1276P, RNU6-1340P, RNU6-166P, RNU6-386P, RNU6-612P, RNU6-847P, RNU6-85P, RNU6-916P, RNU6ATAC,
RNU6ATAC36P, RNU7-27P, RNVU1-1, RNVU1-14, RNVU1-15, RNVU1-27, ROMO1, RORA, RPA2, RPAP1, RPE, RPF1, RPF2, RPIA, RPL18, RPL18A, RPL21, RPL26, RPL26L1, RPL26L1-AS1, RPL27, RPL27A, RPL29, RPL3, RPL30,
RPL31, RPL32, RPL32P27, RPL32P3, RPL34, RPL34-DT, RPL35A, RPL36, RPL36A, RPL36A-HNRNPH2, RPL37, RPL37A, RPL37A-DT, RPL38, RPL3P1, RPL4, RPL6, RPL7L1, RPP14, RPRD1A, RPRD1B, RPS13, RPS14, RPS17, RPS17P6,
RPS18, RPS19, RPS19BP1, RPS20, RPS20P17, RPS21, RPS21-DT, RPS25, RPS26, RPS27, RPS2P3, RPS3A, RPS4X, RPS5, RPS6KC1, RPS7, RPSAP31, RRAS, RRN3, RRN3P1, RRP12, RRP15, RRS1, RRS1-DT, RSL24D1,
RSPH4A, RSPRY1, RSRC2, RTEL1, RTEL1-TNFRSF6B, RTF2, RTN4IP1, RUVBL1, RUVBL2, RWDD1, RYR3, S100PBP, SAAL1, SACK1H, SAMD10, SAMD4B, SAMM50, SAR1B, SART1, SART3, SASS6, SCAND1, SCAND3, SCAND3-AS1, SCAP,
SCARB1, SCARNA13, SCARNA16, SCFD1, SCFD2, SCG3, SCLY, SCN3B, SCO1, SCP2, SCRN3, SCYL2, SDAD1, SDAD1P3, SDC4, SDF2, SDF4, SDHAF2, SDHAF3, SDHC, SDHD, SDR39U1, SEC11A, SEC13, SEC14L1,
SEC22B, SEC23B, SEC23IP, SEC24A, SEC24C, SEC61B, SECISBP2L, SEL1L, SELENOH, SELENOK, SELENOOLP, SENP1, SENP7, SEPTIN1, SERP1, SERPINE1, SETD4, SETDB1, SETX, SF3A2, SF3A3, SF3B4, SF3B6, SFSWAP, SGO2,
SGSM2, SGTA, SH2B1, SH2B3, SHLD1, SHLD3, SHQ1, SIRT6, SKAP2, SKIC2, SKIC3, SKIC8, SLC15A4, SLC22A11, SLC25A16, SLC25A21, SLC25A32, SLC25A38, SLC25A44, SLC25A46, SLC27A5, SLC28A2-AS1, SLC30A6, SLC30A6-DT, SLC30A7,
SLC30A9, SLC33A1, SLC35A1, SLC35A2, SLC35B1, SLC35E1, SLC35F3, SLC35H1, SLC39A13, SLC39A3, SLC39A9, SLC4A1AP, SLC68A1, SLC6A1, SLC71A2, SLC71A3P, SLC7A7, SLC9A1, SLC9A8, SLF1, SLFN12, SLFN13, SLIRP, SLMAP, SLX9,
SMAP1, SMARCAD1, SMARCAD1-DT, SMARCD1, SMARCD2, SMCR2, SMG1P5, SMG7, SMG7-AS1, SMG8, SMIM12, SMIM26, SMIM7, SMNDC1, SMU1, SMUG1, SNAP25, SNAP25-AS1, SNAP47, SNAPC3, SNAPIN, SNF8, SNHG10, SNHG11, SNHG17,
SNHG20, SNIP1, SNORD13, SNORD43, SNORD54, SNORD84, SNRNP200, SNRNP27, SNRPA1, SNRPA1-DT, SNRPB, SNRPB2, SNRPC, SNRPD1, SNRPD2, SNRPD3, SNRPE, SNU13, SNX1, SNX11, SNX16, SNX19, SNX29, SNX3, SOCS7,
SOX2-OT, SOX9-AS1, SP110, SP2, SPAG8, SPATA2, SPATA33, SPATS2L, SPCS1, SPEF2, SPEG, SPHK2, SPIN3, SPMIP10, SPRING1, SPSB3, SRA1, SRBD1, SRCAP, SRCAP-AS1, SRD5A1, SREK1IP1, SRFBP1, SRGAP3, SRP19,
SRP54, SRP72, SRPRA, SRRM5, SRRT, SRSF4, SRSF5, SRSF8CP, SSBP1, SSR1, SSR3, SSRP1, SSX7, ST13, ST20, ST20-MTHFS, ST7L, STAM, STAM-DT, STAM2, STAT1, STAT2, STAT6, STAU1, STEEP1,
STIL, STK11IP, STK38L, STMN3, STMP1, STOML1, STOML2, STPG2, STRAP, STRIP1, STX10, STX12, STX16, STX16-NPEPL1, STX18, STX18-AS1, STX4, STX6, STYXL1, SUDS3, SUGCT, SUMO1, SUN2, SUPT16H, SUPT4H1,
SUPT5H, SUPT6H, SUPT7L, SUPV3L1, SURF6, SVIL-AS1, SVOP, SYAP1, SYCE2, SYF2, SYNJ1, SYNJ2BP, SYNJ2BP-COX16, SYS1, SYS1-DBNDD2, SZT2, TAB3, TACC3, TACO1, TAF12, TAF13, TAF1A, TAF1A-AS1, TAF1C, TAF2,
TAF3, TAF8, TAF9, TAFA2, TAMM41, TANK, TARS1, TARS2, TATDN3, TBC1D15, TBC1D19, TBC1D22A, TBCEL, TBCK, TBL3, TBP, TBPL1, TCEAL8P1, TCEANC2, TCERG1, TCF4, TCP1, TECPR2, TEFM, Telomerase-vert,
TENT2, TEPSIN, TERC, TEX14, TEX2, TEX22, TFAP2A, TFB2M, TFCP2, TFG, TFIP11, TFIP11-DT, TGFB1, TGIF2, THADA, THAP1, THAP10, THAP12, THAP6, THBS4, THEM4, THG1L, THOC5, THUMPD1, THUMPD3,
TIGD1, TIGD4, TIGD6, TIGD7, TIMM10, TIMM23, TIMM23B, TIMM8B, TIMMDC1, TIPRL, TLN1, TM2D3, TM9SF4, TMA7, TMBIM4, TMC5-AS1, TMCO1, TMED10, TMED7, TMED7-TICAM2, TMEM101, TMEM109, TMEM109-DT, TMEM121B, TMEM126A,
TMEM127, TMEM128, TMEM129, TMEM161B, TMEM161B-DT, TMEM167A, TMEM167B, TMEM167B-DT, TMEM168, TMEM18, TMEM184C, TMEM186, TMEM198B, TMEM208, TMEM209, TMEM216, TMEM218, TMEM222, TMEM230, TMEM232, TMEM234, TMEM258, TMEM30A-DT, TMEM33, TMEM38A,
TMEM39A, TMEM41A, TMEM41B, TMEM43, TMEM59, TMEM69, TMEM70, TMEM98, TMEM9B, TMUB2, TMX2, TMX2-CTNND1, TNFAIP1, TNFRSF10B, TNFRSF10D, TNFRSF12A, TNFSF9, TNKS, TNPO1, TNPO2, TNPO3, TNRC18, TNRC6A, TNRC6B, TOGARAM1,
TOLLIP, TOM1L2, TOMM22, TOMM6, TOP3B, TOPBP1, TOR1A, TOR1AIP1, TOR1B, TP53RK, TPD52L2, TPI1P2, TPK1, TPRKB, TPRXL, TRA2B, TRAF1, TRAIP, TRAJ7, TRAPPC10, TRAPPC12, TRAPPC13, TRAPPC2, TRAPPC2B, TRAPPC4,
TRBV21-1, TRCR1, TRDMT1, TRIM11, TRIM15, TRIM16, TRIM23, TRIM33, TRIM35, TRIM4, TRIM41, TRIM44, TRIM55, TRIM59, TRIM59-IFT80, TRIM68, TRIP4, TRMO, TRMT10A, TRMT10C, TRMT11, TRMT112, TRMT13, TRMT2A, TRMT44,
TRMU, TRO, TRPM6, TRPV1, TRUB2, TSC1, TSFM, TSG101, TSGA10, TSHZ2, TSLIG2, TSPAN19, TSPAN31, TSR1, TSR2, TSSC4, TSSK6, TSTD2, TTC1, TTC13, TTC14, TTC14-DT, TTC17, TTC21B, TTC23,
TTC23L, TTC3, TTC31, TTC32, TTC39A, TTC4, TTC41P, TTC5, TTC9C, TTF1, TTI1, TTI2, TTK, TTLL1, TTLL12, TTLL13, TTLL4, TTPAL, TUBA1A, TUBA1C, TUBGCP3, TUBGCP6, TUFM, TULP2, TUSC3,
TUT1, TWNK, TXLNB, TXN2, TXNL4B, TXNRD1, TYK2, TYW3, U2AF2, U2SURP, U2SURP-AS1, UBA1, UBAC1, UBB, UBC, UBE2G2, UBE2J2, UBE2L3, UBE2Q1, UBE2V1, UBE3B, UBE4A, UBL5, UBOX5, UBP1,
UBQLN1, UBQLN1-AS1, UBR1, UBR7, UBXN1, UBXN2B, UBXN6, UBXN8, UCK1, UFC1, UFM1, UGDH, UGDH-AS1, UGGT1, UHMK1, ULK4, UMPS, UNC45A, UNC50, UQCC1, UQCC4, UQCRH, URB1, URM1, UROD,
UROS, USE1, USF1, USP11, USP15, USP16, USP19, USP30, UTP23, UTP25, UTP3, UTP4, VARS2, VGLL3, VIPAS39, VIRMA, VIRMA-DT, VMA12, VMP1, VOPP1, VPS13B, VPS13B-DT, VPS25, VPS26B, VPS26C,
VPS33A, VPS33B, VPS33B-DT, VPS37B, VPS39, VPS41, VPS45, VPS4B, VPS51, VPS52, VPS53, VPS72, VRTN, VTA1, VWA8, VWA8-AS1, WAC, WARS1, WARS2, WARS2-AS1, WASH3P, WASHC2A, WASHC3, WDFY2, WDR11,
WDR11-DT, WDR18, WDR24, WDR25, WDR27, WDR3, WDR36, WDR37, WDR45, WDR46, WDR48, WDR53, WDR62, WDR70, WDR73, WDR76, WDR82, WDR83, WDR83OS, WEE2-AS1, WNT8A, WRAP73, WWP2, XKR6, XKR9,
XNDC1N, XPC, XPNPEP3, XPOT, XRCC4, XRN2, YAE1, YAE1-DT, YAP1P1, YARS1, YEATS2, YIPF3, YIPF4, YJU2, YKT6, YLPM1, YME1L1, YTHDC1, YTHDF3, YWHAB, YWHAZ, Y_RNA, Z82244.2, Z93241.1, Z98941.1,
Z99774.1, Z99943.1, ZBBX, ZBED8L, ZBTB26, ZBTB37, ZBTB40, ZBTB43, ZBTB45, ZBTB6, ZC3H10, ZC3H13, ZC3HC1, ZCCHC4, ZCCHC9, ZDHHC4, ZDHHC7, ZEB2P1, ZER1, ZFP69, ZFYVE26, ZFYVE27, ZGPAT, ZHX1, ZHX1-C8orf76,
ZIK1, ZKSCAN1, ZKSCAN2, ZKSCAN3, ZKSCAN4, ZKSCAN5, ZKSCAN7, ZKSCAN8, ZMYM4, ZNF112, ZNF12, ZNF133, ZNF134, ZNF138, ZNF143, ZNF143-AS1, ZNF16, ZNF160, ZNF165, ZNF175, ZNF180, ZNF19, ZNF2, ZNF205, ZNF211,
ZNF212, ZNF213, ZNF213-AS1, ZNF215, ZNF22-AS1, ZNF221, ZNF222, ZNF223, ZNF225, ZNF225-AS1, ZNF226, ZNF227, ZNF229, ZNF23, ZNF233, ZNF234, ZNF235, ZNF239, ZNF251, ZNF252P, ZNF252P-AS1, ZNF256, ZNF26, ZNF263, ZNF264,
ZNF266, ZNF268, ZNF271P, ZNF274, ZNF280B, ZNF280C, ZNF283, ZNF285, ZNF286A, ZNF3, ZNF302, ZNF304, ZNF318, ZNF320, ZNF326, ZNF331, ZNF334, ZNF341-AS1, ZNF343, ZNF35, ZNF354C, ZNF384, ZNF391, ZNF394, ZNF407,
ZNF407-AS1, ZNF408, ZNF410, ZNF416, ZNF431, ZNF432, ZNF445, ZNF451, ZNF461, ZNF48, ZNF480, ZNF485, ZNF490, ZNF501, ZNF502, ZNF506, ZNF512, ZNF513, ZNF514, ZNF525, ZNF528, ZNF528-AS1, ZNF529, ZNF529-AS1, ZNF530,
ZNF543, ZNF544, ZNF547, ZNF549, ZNF550, ZNF551, ZNF557, ZNF561, ZNF561-AS1, ZNF562, ZNF568, ZNF572, ZNF576, ZNF577, ZNF578, ZNF579, ZNF580, ZNF581, ZNF585A, ZNF586, ZNF587B, ZNF593, ZNF594, ZNF594-DT, ZNF596,
ZNF598, ZNF599, ZNF605, ZNF610, ZNF616, ZNF619, ZNF620, ZNF621, ZNF625, ZNF646, ZNF649-AS1, ZNF655, ZNF668, ZNF675, ZNF677, ZNF678, ZNF688, ZNF689, ZNF701, ZNF708, ZNF717, ZNF721, ZNF736, ZNF740, ZNF747,
ZNF747-DT, ZNF764, ZNF772, ZNF773, ZNF776, ZNF778, ZNF778-DT, ZNF780A, ZNF780B, ZNF787, ZNF790-AS1, ZNF791, ZNF800, ZNF805, ZNF816, ZNF816-ZNF321P, ZNF829, ZNF836, ZNF84, ZNF84-DT, ZNF841, ZNF85, ZNF850, ZNF850-DT, ZNF880,
ZNHIT2, ZNHIT3, ZNRD2, ZRANB2, ZRANB2-DT, ZSCAN12, ZSCAN16, ZSCAN16-AS1, ZSCAN21, ZSCAN23, ZSCAN25, ZSCAN30, ZSCAN5A, ZSCAN5A-AS1, ZSCAN9, ZWILCH

Factor: ZNF518A (zinc finger protein 518A)
